Organism: Homo sapiens
Source: Enrichr library PhenGenI Association 2021
Set type: genes mapped to variants associated with a trait
Resource: https://www.ncbi.nlm.nih.gov/gap/phegeni

Genes (17):
VRK1, PAPOLA, AFF2, DSG3, RYR3, ADISSP, RGS1, CDH4, MIR548AG2, TMCO5B, RGS13, DPP10, SYMPK, IDS, PARVG, HCN1, ISM1

Gene list: Colonic Neoplasms
